ZFHX4 (Homo sapiens): relations recorded in MSigDB transcription factor motif sets

ZFHX4 has its expression controlled by FOXF2; FOXJ2; GFI1; HNF1A; MEIS1; NFE2L1; NFE2L2; PAX4; PGR; POU3F1; PRRX2; VSX1; ZEB1; ZHX2.